# NGF-independant TRKA activation

Organism: Homo sapiens
Source: miEAA, miRPathDB Reactome mature

microRNAs (3):
- hsa-miR-1323
- hsa-miR-548o-3p
- hsa-miR-6074
